peptide transport
Mus musculus, Gene Ontology annotations

The directed movement of peptides, compounds of two or more amino acids where the alpha carboxyl group of one is bound to the alpha amino group of another, into, out of or within a cell, or between cells, by means of some agent such as a transporter or pore.

Identifier: GO:0015833
Parent terms: is a transport
Child terms with annotated genes: peptide secretion (89); oligopeptide transport (24); peptide antigen transport (1); dipeptide transmembrane transport from lysosomal lumen to cytosol (1)
Aspect: biological process
Evidence codes: IDA direct assay; IEA electronic annotation; IMP mutant phenotype; ISO sequence orthology; ISS sequence or structural similarity

Genes annotated directly (5):
- Abcb9 (ATP-binding cassette, sub-family B member 9): involved in, IEA; ISS; ISO
- Disp1 (dispatched RND transporter family member 1): acts upstream of or within, IDA PMID:12372301; IMP (occurs in notochord) PMID:12421714
- Slco1b2 (solute carrier organic anion transporter family, member 1b2): acts upstream of or within, IMP (occurs in hepatocyte) PMID:18296417 | involved in, IEA
- Tap1 (transporter 1, ATP-binding cassette, sub-family B (MDR/TAP)): involved in, IEA; ISO
- Tap2 (transporter 2, ATP-binding cassette, sub-family B (MDR/TAP)): involved in, IEA; ISO

Further genes annotated to more specific terms (111):
- Abca1 (ATP-binding cassette, sub-family A member 1)
- Abcb10 (ATP-binding cassette, sub-family B member 10)
- Abcc1 (ATP-binding cassette, sub-family C member 1)
- Abcc2 (ATP-binding cassette, sub-family C member 2)
- Abcc4 (ATP-binding cassette, sub-family C member 4)
- Abcc5 (ATP-binding cassette, sub-family C member 5)
- Abcg2 (ATP binding cassette subfamily G member 2 (Junior blood group))
- Acvr2b (activin receptor IIB)
- Adcyap1 (adenylate cyclase activating polypeptide 1)
- Afg3l2 (AFG3-like AAA ATPase 2)
- Agt (angiotensinogen)
- Anxa1 (annexin A1)
- Aqp1 (aquaporin 1)
- Cacna1c (calcium channel, voltage-dependent, L type, alpha 1C subunit)
- Cartpt (CART prepropeptide)
- Ccdc186 (coiled-coil domain containing 186)
- Cckar (cholecystokinin A receptor)
- Cdh17 (cadherin 17)
- Cdk16 (cyclin dependent kinase 16)
- Cga (glycoprotein hormones, alpha subunit)
- Cpe (carboxypeptidase E)
- Cplx1 (complexin 1)
- Cplx3 (complexin 3)
- Cwh43 (cell wall biogenesis 43 C-terminal homolog)
- Cyb5r4 (cytochrome b5 reductase 4)
- Dgat1 (diacylglycerol O-acyltransferase 1)
- Dio2 (deiodinase, iodothyronine, type II)
- Ecrg4 (ECRG4 augurin precursor)
- Edn1 (endothelin 1)
- Edn3 (endothelin 3)
- Exoc3l (exocyst complex component 3-like)
- Fam3a (FAM3 metabolism regulating signaling molecule A)
- Fam3b (FAM3 metabolism regulating signaling molecule B)
- Ffar1 (free fatty acid receptor 1)
- Ffar4 (free fatty acid receptor 4)
- Fkbp1b (FK506 binding protein 1b)
- Fshb (follicle stimulating hormone beta)
- Fshr (follicle stimulating hormone receptor)
- Ghrh (growth hormone releasing hormone)
- Ghsr (growth hormone secretagogue receptor)
- Gja1 (gap junction protein, alpha 1)
- Glp1r (glucagon-like peptide 1 receptor)
- Gpr119 (G-protein coupled receptor 119)
- Hmga1 (high mobility group AT-hook 1)
- Hnf1a (HNF1 homeobox A)
- Hnf1b (HNF1 homeobox B)
- Htt (huntingtin)
- Il1rn (interleukin 1 receptor antagonist)
- Il6 (interleukin 6)
- Ildr2 (immunoglobulin-like domain containing receptor 2)
- Jagn1 (jagunal vesicle mediated transporter 1)
- Lep (leptin)
- Mafa (MAF bZIP transcription factor A)
- Mc4r (melanocortin 4 receptor)
- Mfsd1 (major facilitator superfamily domain containing 1)
- Mgst1 (microsomal glutathione S-transferase 1)
- Mmp7 (matrix metallopeptidase 7)
- Myo5a (myosin VA)
- Neurod1 (neurogenic differentiation 1)
- Nherf1 (NHERF family PDZ scaffold protein 1)
- Npff (neuropeptide FF-amide peptide precursor)
- Park7 (Parkinson disease (autosomal recessive, early onset) 7)
- Pclo (piccolo (presynaptic cytomatrix protein))
- Pdx1 (pancreatic and duodenal homeobox 1)
- Prkaca (protein kinase, cAMP dependent, catalytic, alpha)
- Ptprn (protein tyrosine phosphatase receptor type N)
- Ptprn2 (protein tyrosine phosphatase receptor type N polypeptide 2)
- Rab11b (RAB11B, member RAS oncogene family)
- Rab11fip2 (RAB11 family interacting protein 2 (class I))
- Rab11fip5 (RAB11 family interacting protein 5 (class I))
- Rab1a (RAB1A, member RAS oncogene family)
- Rab3a (RAB3A, member RAS oncogene family)
- Raf1 (Raf1 proto-oncogene, serine/threonine kinase)
- Rapgef4 (Rap guanine nucleotide exchange factor (GEF) 4)
- Rbm4 (RNA binding motif protein 4)
- Rims2 (regulating synaptic membrane exocytosis 2)
- Selenot (selenoprotein T)
- Slc13a3 (solute carrier family 13 (sodium-dependent dicarboxylate transporter), member 3)
- Slc15a1 (solute carrier family 15 (oligopeptide transporter), member 1)
- Slc15a2 (solute carrier family 15 (H+/peptide transporter), member 2)
- Slc15a3 (solute carrier family 15, member 3)
- Slc15a4 (solute carrier family 15, member 4)
- Slc16a10 (solute carrier family 16 (monocarboxylic acid transporters), member 10)
- Slc16a2 (solute carrier family 16 (monocarboxylic acid transporters), member 2)
- Slc18a2 (solute carrier family 18 (vesicular monoamine), member 2)
- Slc22a8 (solute carrier family 22 (organic anion transporter), member 8)
- Slc25a39 (solute carrier family 25, member 39)
- Slc25a40 (solute carrier family 25, member 40)
- Slc30a8 (solute carrier family 30 (zinc transporter), member 8)
- Slc7a11 (solute carrier family 7 (cationic amino acid transporter, y+ system), member 11)
- Slco3a1 (solute carrier organic anion transporter family, member 3a1)
- Smad2 (SMAD family member 2)
- Smpd3 (sphingomyelin phosphodiesterase 3, neutral)
- Snap25 (synaptosomal-associated protein 25)
- Snapin (SNAP-associated protein)
- Snord32a (small nucleolar RNA, C/D box 32A)
- Snord33 (small nucleolar RNA, C/D box 33)
- Snord34 (small nucleolar RNA, C/D box 34)
- Snord35a (small nucleolar RNA, C/D box 35A)
- Snx19 (sorting nexin 19)
- Stx1a (syntaxin 1A (brain))
- Stxbp3 (syntaxin binding protein 3)
- Syt13 (synaptotagmin XIII)
- Syt4 (synaptotagmin IV)
- Syt7 (synaptotagmin VII)
- Tacr2 (tachykinin receptor 2)
- Trpv1 (transient receptor potential cation channel, subfamily V, member 1)
- Trpv4 (transient receptor potential cation channel, subfamily V, member 4)
- Ube2q1 (ubiquitin-conjugating enzyme E2Q family member 1)
- Vgf (VGF nerve growth factor inducible)
- Vip (vasoactive intestinal polypeptide)
